Lung v1-L2-Basophil/Mast 1
Homo sapiens, Enrichr library Azimuth 2023

Set type: marker genes of a cell type
Resource: https://azimuth.hubmapconsortium.org/

Genes (9):
KIF13B GNPTAB HPGDS MS4A2 TPSAB1 KIT RGS13 SLC18A2 HIPK2
